Gene set: mirna
Species: Homo sapiens
Database: Harmonizome dataset GeneRIF Biological Term Annotations
Set type: biological term
Association: gene-biological term associations from literature-supported statements describing functions of genes
Measurement: association by literature curation

Genes (335):
AATF, ABCG2, ACVR1, ADAR, AGO1, AGO2, AGO3, AIRE, AKT1, APP, ATG5, AXIN2, BACE1, BACH1, BCL11A, BCL2, BCL2L11, BECN1, BLM, BMP2, BRAF, BRCA1, CALCOCO2, CASP3, CAT,
CCNB1, CCND2, CD276, CDH1, CDKN1A, CDKN1C, CDKN2A, CDX1, CFTR, CHL1, CNOT1, CREB1, CSF1, CTNNB1, CXCL1, CXCR4, CYP3A4, DDX20, DDX6, DGCR8, DICER1, DIO3, DLEU1, DLEU2, DLK1,
DNMT1, DROSHA, DTL, DUSP10, E2F1, EGFL7, EGFR, EGR1, ELAVL1, ESR1, ESR2, EZH2, EZR, FMR1, FOXM1, FOXO1, FSCN1, FXN, FZD4, GDNF, GRN, GSTP1, HDAC1, HGF, HIF1A,
HIF3A, HMGA1, HMGA2, HMOX1, HNF4A, HNRNPA2B1, HNRNPL, HOXB5, IDH1, IFIT1, IGF1, IGFBP3, IL10, IL2, IL23R, IL6, ILF2, ILF3, INTS6, IRF3, IRGM, KHSRP, KIT, KLHL24, KMT2A,
KMT5A, KRAS, LILRB1, LILRB4, LIN28A, LRRK2, MAGEC1, MAPK14, MAPT, MEF2C, MET, MGMT, MIR1-1, MIR100, MIR101-1, MIR101-2, MIR106A, MIR106B, MIR107, MIR10A, MIR10B, MIR122, MIR124-1, MIR125A, MIR125B1,
MIR126, MIR130A, MIR130B, MIR132, MIR133B, MIR137, MIR143, MIR144, MIR145, MIR146A, MIR146B, MIR149, MIR150, MIR151A, MIR155, MIR155HG, MIR15A, MIR16-1, MIR17, MIR17HG, MIR181A2, MIR181C, MIR182, MIR1827, MIR183,
MIR184, MIR185, MIR18A, MIR192, MIR193A, MIR193B, MIR195, MIR197, MIR199A1, MIR199A2, MIR19A, MIR200A, MIR200B, MIR203A, MIR205, MIR208B, MIR20A, MIR21, MIR210, MIR214, MIR217, MIR218-1, MIR221, MIR222, MIR23A,
MIR23B, MIR24-1, MIR25, MIR26A1, MIR26A2, MIR27A, MIR28, MIR2861, MIR29A, MIR29C, MIR301A, MIR302A, MIR302B, MIR302C, MIR30A, MIR30B, MIR30C1, MIR30C2, MIR30E, MIR31, MIR320A, MIR328, MIR329-1, MIR330, MIR338,
MIR34A, MIR34C, MIR365A, MIR365B, MIR367, MIR371A, MIR372, MIR373, MIR379, MIR383, MIR410, MIR449A, MIR451A, MIR4723, MIR486-1, MIR489, MIR493, MIR500A, MIR502, MIR505, MIR506, MIR511, MIR519C, MIR519D, MIR539,
MIR630, MIR633, MIR636, MIR642A, MIR7-1, MIR7-2, MIR7-3, MIR9-1, MIR9-2, MIR9-3, MIR922, MIRLET7A1, MIRLET7A2, MIRLET7A3, MIRLET7C, MIRLET7F1, MIRLET7G, MITF, MMP16, MMP9, MTA1, MUC4, MYBPC3, MYC, MYCL,
MYCN, NEDD9, NEWENTRY, NFE2L2, NFIB, NFKB1, NLRP3, NOS3, NPM1, NPPC, NRTN, NTRK3, OGA, OLR1, PCBP2, PIK3CA, POLR1H, PRKRA, PROK1, PTEN, PTPN11, RAC1, RAN, RB1, RBL2,
RBM38, RECK, RELA, REST, RGS17, RHOA, RHOC, RIGI, RMND5A, ROBO1, RPS14, RUNX1, SEMA3C, SERPINE1, SFTPA1, SFTPA2, SIRT1, SLC15A1, SLC25A5, SLC2A3, SND1, SNIP1, SNX1, SOCS1, SOD1,
SOD2, SOX2, SP1, SRSF1, STAT3, STAT5A, TAGLN2, TARBP2, TARDBP, TCF7L2, TENT2, TENT4B, TERF2IP, TFAP2C, TFRC, TGFB1, TGFBR2, TLNRD1, TMEM8B, TNF, TNFAIP2, TNFSF10, TNRC6A, TNRC6B, TNRC6C,
TP53, TTR, TUT4, TUT7, TWIST1, ULBP3, USF2, VCAN, VEGFA, XPO5
